Schizencephaly
Homo sapiens, Human Phenotype Ontology gene annotations

The presence of a cleft in the cerebral cortex unilaterally or bilaterally, usually located in the frontal area.

Identifier: HP:0010636
Parent terms: is a Abnormal cerebral morphology

Genes with this phenotype in their diseases (12):
- COL4A1 (collagen type IV alpha 1 chain): brain small vessel disease 1 with or without ocular anomalies (OMIM:175780)
- COL4A2 (collagen type IV alpha 2 chain): brain small vessel disease 2A, autosomal dominant (OMIM:614483, 2/2)
- DHRS3 (dehydrogenase/reductase 3): craniosynostosis-scoliosis syndrome (OMIM:621499, 1/2)
- EMX2 (empty spiracles homeobox 2): schizencephaly (OMIM:269160)
- EPG5 (ectopic P-granules 5 autophagy tethering factor): Vici syndrome (OMIM:242840)
- KIF26A (kinesin family member 26A): cortical dysplasia, complex, with other brain malformations 11 (OMIM:620156, 1/5)
- MSL2 (MSL complex subunit 2): Karayol-Borroto-Haghshenas neurodevelopmental syndrome (OMIM:620985, 1/3)
- SIX3 (SIX homeobox 3): schizencephaly (OMIM:269160)
- SNAPIN (SNAP associated protein): neurodevelopmental disorder with structural brain abnormalities and craniofacial abnormalities (OMIM:621393, 1/1)
- TUBB2B (tubulin beta 2B class IIb): Polymicrogyria due to TUBB2B mutation (ORPHA:300573, very rare)
- WDR62 (WD repeat domain 62): microcephaly 2, primary, autosomal recessive, with or without cortical malformations (OMIM:604317)
- WNT1 (Wnt family member 1): osteogenesis imperfecta type 15 (OMIM:615220)
